Organism: Mus musculus
Source: miEAA, GO Annotations mature

microRNAs (3):
- mmu-miR-152-3p
- mmu-miR-200b-3p
- mmu-miR-487b-3p

microRNA set: negative regulation of interleukin-33 production (GO:0150128)
